Organism: Homo sapiens
Source: Harmonizome dataset HMDB Metabolites of Enzymes
Set type: metabolite
Association: protein-metabolite associations by manual literature curation
Measurement: association by literature curation

Genes (34):
APOA1 APOA4 APOA5 APOB APOC3 APOE CD36 CEL CES1 CETP CPT1A CPT1B CPT2 DGAT1 DGAT2 LIPA LIPC LIPE LIPF LIPG LPL MGLL MOGAT1 MOGAT2 MOGAT3
MTTP P4HB PLB1 PNLIP PNLIPRP1 PNLIPRP2 PNPLA3 PNPLA4 SLC27A1

Gene set: TG(20:5(5Z,8Z,11Z,14Z,17Z)/20:0/22:5(7Z,10Z,13Z,16Z,19Z))
Link: http://www.hmdb.ca/metabolites/HMDB55702
